# serotonin signaling pathway via receptors engaging G alphas protein family

Organism: Rattus norvegicus
Source: Rat Genome Database Pathway Ontology annotations
Evidence codes: ISO sequence orthology

Serotonin signaling via receptor family 4, 6, and 7 engages G alphas protein family resulting in activation of adenylyl cyclases and increased concentration of cAMP. There are seven receptor subtypes in family 4 and only one in families 6 and 7.

Genes annotated directly: ISO from SMPDB (11):
- Adcy2 (adenylate cyclase 2)
- Creb1 (cAMP responsive element binding protein 1)
- Esr1 (estrogen receptor 1)
- Gnas (GNAS complex locus)
- Gnb1 (G protein subunit beta 1)
- Gng12 (G protein subunit gamma 12)
- Htr4 (5-hydroxytryptamine receptor 4)
- Htr6 (5-hydroxytryptamine receptor 6)
- Htr7 (5-hydroxytryptamine receptor 7)
- Ppp1ca (protein phosphatase 1 catalytic subunit alpha)
- Prkacb (protein kinase cAMP-activated catalytic subunit beta)

Identifier: PW:0001091
Parent terms: is a serotonin signaling pathway
